Organism: Homo sapiens
Source: ChEA3 tissue library, retina
Content: genes co-expressed with the factor in samples of this tissue

Co-expressed genes (300):
ELOA, ZFP69B, TAF2, TNPO3, ABTB2, LMBR1, FIGNL1, INTS7, DOCK4, THRAP3, CKAP5, MKLN1, TRRAP, BLTP3A, ICE1, PIP5K1A, RBBP5, CEP85, TAF5L, SNRNP40, ZFR, PTPDC1, WDR70, TP73, PARP8,
NUP153, RPS20P4, TENT4A, GPSM2, SLC37A3, POLR3A, ZNF35, AC124914.3, BAZ1B, RP11-451F14.1, CDC42BPA, GRPEL2, DCAF1, NOL9, RP11-161H23.10, CCDC17, AIRIM, ATP5PDP4, RP11-829H16.5, AC003080.4, NFXL1, PDHA1P1, DNAJB6, RP1-145M24.1, TRA2B,
CTPS1, SASS6, EXO5, ATP6V0E1P1, RPL7P57, NUP155, TATDN2P2, API5, POLR3DP1, CYCSP24, RPL23AP50, CNTF, GPBP1L1, BICD1, TFAM, SLC38A1, AHCTF1, ZNF239, ANAPC1, SPEN, CAPRIN1, RP11-812I20.2, FOXJ3, H4C15, RP11-117N2.2,
RPS15AP16, RP11-201O14.2, MDN1, RP11-1070A24.1, GTF2H2C, CHD8, USP24, CTD-2083E4.5, ATP8A2P2, RNF32, VHL, RP11-665C16.1, ANAPC10P1, RP11-5P18.1, RP5-1173P7.1, ILKAP, RP11-288K12.1, TCP11L1, QSOX2, NDUFB10P2, RP11-479F13.1, NIPBL, ARIH2, HSPA8P15, RP11-211A18.1,
PKN2, ZFP91, SF3A3, STIL, PRIM1, MYO1B, TBC1D5, NUP205, SBNO1, CCNJP2, DROSHA, CBL, RP1-261D10.1, SP1, PRRC2C, PRPF40A, HSPE1P11, AMZ1, TLK1, ZNF652P1, SETX, ZBTB40, RP11-211A18.2, SLC25A6P3, SRPK1,
LSG1, ENAH, RP13-1056D16.2, UBR4, RP11-101O6.2, MTF1, RP11-8L18.3, SPDYE6, BLACE, PHB1P12, HEATR1, WTAP, AK3P5, RP11-333E13.2, RESF1, SRBD1, NDUFA8P1, RP11-17G11.1, PDS5A, FOXN2, TBCE, HNRNPA1P49, RAB5CP1, ATAD2, SMU1,
MRPS6P2, SLFNL1, LAP3P1, RIGI, RP11-687F6.4, PTPRF, PHKA1P1, YRDCP1, FNIP1, NCBP1, PHB1P19, HMGB1P19, HIP1, DRC10, RBBP4, RP11-164H5.1, AC018442.1, RP11-182I10.2, RP11-536L3.4, RPS16P5, RP11-397P13.6, RBM17P2, RP11-686G8.1, PUM1, QSER1,
FAF1, RP11-275F13.3, PRKDC, HNRNPA1P68, AMMECR1L, NEMP1, RPL23AP2, NUDT13, FDPSP3, CCNT1, TARS1, ARF1P2, RBM15, LRRFIP1P1, RP11-274J7.3, ZMYM1, RP1-308E4.1, SRSF10, EIF4G3, HTR1DP1, FANCC, SMG1P2, NDUFA3P2, RP4-597J3.1, VDAC1P11,
INO80, CTD-2331H12.8, RP11-288H12.3, MTOR, TIMCC, NDUFAF7, SUPT16H, SFMBT1, UTP25, UBAP2, RP11-474D14.2, TSPAN18, PRKAR2A, AC021876.4, NDUFA3P1, GPR52, RP11-1029M24.4, ADAT1, CTD-2024I7.1, MACF1, RPS4XP10, TRIO, YRDCP2, RP11-30L15.4, NFU1P2,
CHMP4BP1, RCC2, MAK16, CPLANE1, RP11-420A21.1, RP1-224A6.8, AC012066.1, RP11-330C7.3, PRPF4, EXOSC10, BANF1P4, PPP6R3, MFSD1P1, RNF214, KDM5A, TCL1B, ZMYM4, PPEF2, CUL2, RP1-168P16.3, MARS1, RP11-173A8.2, SNRPGP4, YTHDF2, DNA2,
B4GALNT3, CELF1, ZBED6, HDAC1, RP11-129B9.2, RP11-22B10.3, IPO9, RP11-646D13.1, ZC3H11A, TUT7, IL17C, RP13-39P12.2, SEPTIN14P19, MRPL57P8, UIMC1, HAVCR1, RP1-179N16.3, DUTP2, KPNA6, KIF24, CRIPTOP6, AIMP1P2, SMG1P1, RBM33, CBX3P5,
SLC38A9, ITCH, EEF1B2P7, RP11-182I10.1, STAG3L1, ZNF354A, CTD-2262B20.1, PSMA2P1, RP11-397P13.7, RPL34P6, POLD3, TRIP12, RP11-495P10.10, H2AZP4, NSUN2, RP11-314N13.10, SGPL1, AC016549.1, RP11-473O4.1, BRPF1, UBA6, XRCC5, RP11-487E1.2, CHD1L, DCLRE1B

Transcription factor: ZNF281 (zinc finger protein 281)
